Organism: Mus musculus
Source: DoRothEA, low-confidence levels D and E
Confidence scale: A (highest, curated) to E (lowest, predicted from motifs or co-expression)

Confidence E, positive mode of regulation (333):
4930558K02Rik, 4933411K16Rik, Abat, Abcc1, Abcc12, Abitram, Actl6b, Actl7a, Actl9, Actrt2, Adad1, Adgrg1, Akap4, Akap6, Aldoa, Aldoart1, Aldoart2, Ankrd45, Ankrd54, Anks3, Ap1s1, Ap2s1, Ap4m1, Aplp1, Aqp4,
Arid4a, Aspdh, Atp11a, Atp1a3, Axin1, Azin2, B3galt5, Baiap3, BC051142, Bcas1, Bod1, Bpifa3, Bpifb2, Brca1, Brd2, Ca10, Cabs1, Cacul1, Caln1, Caly, Camk2a, Camkv, Catip, Catsperb, Cbx5,
Cbx8, Ccdc187, Ccdc191, Ccdc30, Ccdc34, Ccdc70, Ccdc74a, Ccer1, Ccn3, Ccpg1, Celf6, Cep112, Cetn1, Cfap36, Cfap45, Cfap61, Cfap91, Chct1, Chd3, Chd5, Chgb, Chlsn, Chmp1a, Chn1, Cib4,
Cimap3, Cldn20, Clic5, Cmtm2a, Cmtm2b, Cntn2, Col2a1, Cplane2, Cplx2, Crip2, Crisp2, Csnk1g2, Ctnna2, Ctnnd2, Cxadr, Cyb561, Cylc2, Dach2, Dbn1, Ddx4, Dennd2a, Derl3, Dhx16, Diaph3, Dlec1,
Dlgap3, Dmrtb1, Dmrtc2, Dnah1, Dnah12, Dnajb8, Dnali1, Doc2a, Dxo, Efcab12, Efhd2, Elp1, Eml1, Eml2, Endov, Epcip, Eri3, Etnppl, Fabp7, Fam181a, Fbxl16, Fgf11, Fgfr2, Fhad1, Fhl1,
Foxe1, Foxg1, Foxn2, Fscb, Gabra1, Gabra3, Gabrg1, Gabrg2, Gad2, Garin3, Gfap, Gk2, Gng2, Got1l1, Gpatch4, Gpr107, Gtf2f1, Gtsf1l, Heatr6, Hemgn, Hic1, Hmgb4, Hnf4g, Hpcal1, Hpcal4,
Hsp90b1, Hsph1, Hydin, Idh2, Ift122, Ift22, Ift70a1, Ift70a2, Ift70b, Ina, Iqcg, Iqsec1, Jakmip2, Jam3, Jmjd8, Kcnip2, Kcnj10, Kcnq2, Kdm6b, Kif2b, Kifc3, Klhl18, Kncn, L3mbtl2, Lelp1,
Letm2, Lix1, Lrrc10b, Lrrc73, Lrriq1, Mapk10, Mapre2, Marchf11, Mbd6, Mcm7, Mindy4, Mlec, Mobp, Morn3, Msantd1, Mvk, Myadm, Mzf1, Naa40, Nacad, Ncan, Ngb, Ngef, Nme9, Nol4,
Nol4l, Notch1, Nr2e1, Nr2f2, Nrsn1, Ntsr2, Nudcd1, Odf1, Opalin, P3h3, Pacsin1, Pakap, Palm3, Pdyn, Pgd, Phc1, Phtf1, Pick1, Pierce2, Pik3r2, Pitpnm1, Pknox2, Plekhg5, Pltp, Plxnb1,
Pnma1, Pnma5, Pnma8a, Pnma8b, Poll, Pomgnt1, Ppm1e, Ppp1r21, Ppp3r2, Prkar1b, Prkcg, Prm2, Prr30, Psd, Psmb7, Ptpn13, Qtrt2, Ranbp10, Rasgef1b, Rbfox1, Repin1, Rlbp1, Rnd2, Rnf151, Rnf182,
Rpl35a, Rsph1, Rtl6, Rufy2, Sdk2, Sec61a2, Shcbp1l, Sipa1l2, Six3, Slc1a2, Slc32a1, Slc4a10, Slco1a1, Slco1a4, Slco1a5, Slco1a6, Slco1c1, Slco6c1, Slco6d1, Snap91, Sorbs2, Sowaha, Sox3, Spaca1, Spag16,
Spata2, Spata3, Spata33, Spcs1, Spem1, Spmip9, Sppl2c, Ssbp4, St8sia3, Stk33, Stoml2, Strn4, Sult4a1, Swsap1, Syce3, Synpr, Syt16, Syt4, Syt5, Syt6, Taok2, Tbcel, Tex264, Tex44, Tmco5a,
Tmem132a, Tmem179, Tmem9, Tmie, Tnp1, Tnr, Trak1, Trim46, Trp53bp1, Trpd52l3, Tsnaxip1, Ttc23l, Ttyh1, Tub, Tuba3a, Ube4b, Ubqln3, Ubxn6, Vrk3, Vstm2a, Wdr13, Wdr35, Whr1, Wipf2, Wiz,
Zfat, Zfp287, Zfp324, Zfp473, Znrf4, Zp1, Zpbp, Zpbp2

Transcription factor: Rfx4 (regulatory factor X, 4 (influences HLA class II expression))
